Organism: Homo sapiens
Source: miEAA, NPInter mature

microRNAs (22):
hsa-miR-1233-3p, hsa-miR-1285-3p, hsa-miR-1299, hsa-miR-24-2-5p, hsa-miR-31-3p, hsa-miR-335-3p, hsa-miR-378a-3p, hsa-miR-4287, hsa-miR-4290, hsa-miR-455-3p, hsa-miR-485-3p, hsa-miR-488-3p, hsa-miR-489-3p, hsa-miR-508-3p, hsa-miR-513a-3p, hsa-miR-576-3p, hsa-miR-612, hsa-miR-657, hsa-miR-665, hsa-miR-769-3p, hsa-miR-875-3p, hsa-miR-92a-2-5p

microRNA set: TFE3
